Organism: Homo sapiens
Source: Enrichr library ARCHS4 TFs Coexp
Set type: genes whose expression correlates most with the named gene across public RNA-seq samples
Resource: http://amp.pharm.mssm.edu/archs4

Genes (299):
A2ML1, ADH7, ALDH3A1, ALDH3B1, ALOX15, ALS2CL, AMY1C, ANO1, ANXA1, ANXA8, ANXA8L1, APOBEC4, AQP3, AQP5, ARHGAP39, ATP12A, ATP2C2, B3GNT3, BAIAP2, BAIAP2L1, BICDL2, BPIFA1, BPIFB1, C11orf16, C11orf97,
C15orf62, C1orf116, C1orf87, C6orf132, C7orf57, CA6, CABCOCO1, CACNG6, CAPN1, CAPN14, CAPS, CAPSL, CASZ1, CCDC17, CCDC190, CCDC33, CCDC78, CD164L2, CD9, CDC42BPG, CDH26, CDHR3, CDS1, CELSR1, CERS3,
CFAP100, CFAP126, CFAP141, CFAP157, CFAP184, CFAP43, CFAP45, CFAP57, CFAP65, CFAP70, CFAP73, CFAP77, CFAP90, CIBAR2, CIMIP1, CIMIP2B, CLIC6, CLXN, CNFN, CNGA4, CR392000.1, CRACDL, CRCT1, CRNN, CROCC2,
CRYBG2, CST5, CSTA, CSTB, CXCL17, CYB561, CYP2F1, CYP4B1, CYSRT1, DCDC2B, DHRS9, DLEC1, DNAAF1, DNAAF3, DNAH10, DNAH12, DNAH2, DNAH3, DNAH5, DNAH9, DNAI1, DNAI2, DRC1, DRC3, DRC7,
DSG3, DTHD1, DUOX1, DUOXA1, ECM1, ECRG4, EHF, ELF3, EMP1, ENDOU, EPN3, EPS8L1, EPS8L2, ERICH3, ESRP2, EVPL, EVPLL, EYA2, FAM216B, FAM25A, FAM3D, FBXO10, FOXA1, FOXJ1, FOXN1,
FUT3, FXYD3, GAL, GAS2L2, GBP6, GJB2, GOLGA2P7, GPR87, GRHL1, GRHL2, GRHL3, HS3ST6, HTN1, HTN3, IL36A, IRF6, ITPKC, JPT2, JUP, KATNIP, KLF5, KLK10, KLK11, KLK12, KLK13,
KRT13, KRT19, KRT4, KRT78, LAD1, LCN1, LDLRAD1, LOC102723475, LRRC10B, LRRC23, LRRC46, LRRC71, LY6D, LYPD2, LYPD3, MAB21L4, MAL, MAL2, MAP3K19, MAPK15, MORN5, MPZL2, MS4A8, MSANTD3, MSMB,
MUC15, MUC20, MUC21, MUC4, MUC5AC, MYH14, MYO5B, NCCRP1, NECTIN1, NET1, NHSL3, NIBAN2, NR4A3, NWD1, ODAD1, PADI1, PERP, PGLYRP3, PHF2P2, PITX1, PKP1, PKP3, PLEKHA7, PLEKHG7, PLEKHN1,
PLEKHS1, PPL, PRB2, PRB3, PRB4, PRDX5, PRH1, PRH2, PRR15, PRR29, PRR4, PRSS22, PRSS27, PSCA, RAB25, RAET1L, RAPGEFL1, RARG, RHCG, RHOD, RHOV, RIPK4, RNF39, ROPN1L, RP11-467J12.4,
RPTN, RRAD, RSPH1, RSPH4A, S100A14, S100P, SAXO2, SCEL, SCGB1A1, SCNN1A, SCNN1B, SEMA3F, SEMA3G, SERPINB11, SERPINB13, SERPINB3, SLC25A29, SLC44A4, SLC9A1, SLPI, SLURP1, SMR3B, SNTN, SOWAHB, SPAG17,
SPAG6, SPATA18, SPEF1, SPINK5, SPINK7, SPINT1, SPNS2, SPRR1A, SPRR1B, SPRR2A, SPRR2D, SPRR2E, SPRR3, STOML3, SULT2B1, TACSTD2, TEKT1, TEKT4, TGM1, TGM3, TJP3, TMC4, TMEM184A, TMEM190, TMEM231,
TMPRSS11A, TMPRSS11B, TMPRSS11D, TMPRSS11E, TPPP3, TRIM29, TRPV4, TSPAN1, TTC9, TUBA4B, TUBB4B, UBXN10, VSIG10L, VWA3B, WDR38, WFDC2, WFDC6, WNT9A, ZBTB7C, ZFAT, ZMYND10, ZNF185, ZNF750, ZNF812P

Gene set: PAX9 human tf ARCHS4 coexpression
